Organism: Rattus norvegicus
Source: Gene Ontology annotations
Aspect: biological process
Evidence codes: IEP expression pattern; ISO sequence orthology

Genes annotated directly (3):
- Csf1 (colony stimulating factor 1): acts upstream of or within, ISO
- Ngfr (nerve growth factor receptor): acts upstream of or within, ISO
- Prkcb (protein kinase C, beta): involved in, IEP PMID:15763930

Further genes annotated to more specific terms (1):
- Mir875 (microRNA 875)

GO term: positive regulation of odontogenesis of dentin-containing tooth
Any process that activates or increases the frequency, rate or extent of the formation and development of teeth, the hard, bony appendages that are borne on the jaws, or on other bones in the walls of the mouth or pharynx of most vertebrates.
Identifier: GO:0042488
Synonyms: positive regulation of odontogenesis of dentine-containing teeth
Parent terms: is a positive regulation of odontogenesis; is a regulation of odontogenesis of dentin-containing tooth
Regulates: positively regulates odontogenesis of dentin-containing tooth
Child terms with annotated genes: positive regulation of dentin-containing tooth bud formation by mesenchymal-epithelial signaling (1)
